Organism: Mus musculus
Source: Enrichr library MGI Mammalian Phenotype 2017
Set type: genes associated with a phenotype

Genes (14):
- Abcg5 (ATP binding cassette subfamily G member 5)
- Bub1b (BUB1B, mitotic checkpoint serine/threonine kinase)
- Gata1 (GATA binding protein 1)
- Gfi1b (growth factor independent 1B)
- Gp1ba (glycoprotein 1b, alpha polypeptide)
- Jak2 (Janus kinase 2)
- Mafg (Maf bZIP transcription factor G)
- Mmp9 (matrix metallopeptidase 9)
- Myb (Myb proto-oncogene, transcription factor)
- Myh9 (myosin, heavy polypeptide 9, non-muscle)
- Ranbp10 (RAN binding protein 10)
- Rasa3 (RAS p21 protein activator 3)
- Rgs18 (regulator of G-protein signaling 18)
- Runx1 (runt related transcription factor 1)

Gene set: MP:0000229 abnormal megakaryocyte differentiation
